Organism: Rattus norvegicus
Source: Alliance of Genome Resources disease annotations
Evidence codes: IEA electronic annotation

Associated genes (1):
- Anapc7 (anaphase promoting complex subunit 7): implicated via orthology, IEA based on ANAPC7 (Hsa), Anapc7 (Mmu)

Disease: Ferguson-Bonni neurodevelopmental syndrome
A syndromic intellectual disability characterized by global developmental delay, impaired intellectual development, and hypotonia with early motor delay that has material basis in homozygous mutation in the ANAPC7 gene on chromosome 12q24.
Identifier: DOID:0070677
Synonyms: FERBON
Parent terms: is a autosomal recessive disease; is a syndromic intellectual disability; is a Muscle Hypotonia
